Organism: Gallus gallus
Source: Gene Ontology annotations
Aspect: biological process
Evidence codes: IBA biological aspect of ancestor; IEA electronic annotation; ISS sequence or structural similarity

Genes annotated directly (3):
- LPGAT1 (lysophosphatidylglycerol acyltransferase 1): involved in, IEA
- LPCAT3 (lysophosphatidylcholine acyltransferase 3): involved in, IBA; IEA
- MBOAT2 (membrane bound O-acyltransferase domain containing 2): involved in, ISS; IBA

GO term: phosphatidylethanolamine acyl-chain remodeling
Remodeling the acyl chains of phosphatidylethanolamine, through sequential deacylation and re-acylation reactions, to generate phosphatidylethanolamine containing different types of fatty acid acyl chains.
Identifier: GO:0036152
Synonyms: phosphatidylethanolamine acyl-chain remodelling
Parent terms: is a phosphatidylcholine metabolic process
